FBL
Homo sapiens, miEAA, NPInter mature

microRNAs (3):
- hsa-miR-181b-3p
- hsa-miR-324-3p
- hsa-miR-665
